GAS2L1 (Homo sapiens): relations recorded in curated interaction databases

GAS2L1 interacts with ACTB (IntAct/BioGRID) [PMID 26496610]; BTBD1 (BioGRID) [PMID 33961781]; CAPZA2 (IntAct/BioGRID) [PMID 26496610]; CCNB1 (IntAct/BioGRID) [PMID 26186194, 28514442, 33961781]; CD2AP (BioGRID) [PMID 33961781]; CDKN2C (IntAct/BioGRID) [PMID 26186194, 28514442]; CKS2 (IntAct/BioGRID) [PMID 28514442, 33961781]; CRNN (BioGRID) [PMID 33961781]; CRTAP (BioGRID) [PMID 33961781]; DIS3 (IntAct/BioGRID) [PMID 26186194, 28514442, 33961781]; DSN1 (HPRD) [PMID 15502821, 15824131]; DST (IntAct) [PMID 26496610]; EPN1 (IntAct/BioGRID) [PMID 26186194, 28514442, 33961781]; FOXO1 (BioGRID) [PMID 36964488]; GNB1L (IntAct/BioGRID) [PMID 26186194, 28514442, 33961781]; GPSM2 (IntAct/BioGRID) [PMID 32296183]; GSN (IntAct/BioGRID) [PMID 26186194, 28514442, 33961781]; HECTD3 (IntAct/BioGRID) [PMID 28514442, 33961781]; IQGAP1 (IntAct/BioGRID) [PMID 26496610]; KLHL42 (IntAct/BioGRID) [PMID 26186194, 28514442, 33961781]; KLHL8 (BioGRID) [PMID 33961781]; LRRFIP1 (IntAct/BioGRID) [PMID 28514442, 33961781]; MAPRE1 (IntAct/BioGRID) [PMID 26186194, 26496610, 28514442, 29162697, 33961781]; MAPRE2 (BioGRID) [PMID 33961781]; MAPRE3 (IntAct/BioGRID) [PMID 26186194, 28514442, 33961781].
GAS2L1 interacts with MIS12 (HPRD) [PMID 15502821, 15824131]; MYO19 (IntAct/BioGRID) [PMID 26496610]; NAGK (BioGRID) [PMID 26186194]; NDC80 (HPRD) [PMID 15824131]; NSL1 (HPRD) [PMID 15824131]; NXN (BioGRID) [PMID 26186194]; P3H1 (BioGRID) [PMID 33961781]; PLCG1 (IntAct/BioGRID) [PMID 26186194, 28514442, 33961781]; POT1 (IntAct/BioGRID) [PMID 21044950]; PPP1CA (HPRD) [PMID 15231748]; PPP1CB (IntAct/BioGRID) [PMID 26496610]; RBM12 (IntAct/BioGRID) [PMID 26186194, 28514442, 33961781]; RIGI (BioGRID) [PMID 32513696]; RTEL1 (BioGRID) [PMID 26496610]; SH3KBP1 (IntAct/BioGRID) [PMID 19531213, 26186194, 28514442, 33961781]; SMAD3 (IntAct/BioGRID) [PMID 26496610]; SNX5 (IntAct/BioGRID) [PMID 26186194, 28514442, 33961781]; SPC24 (HPRD) [PMID 15824131]; SPRR3 (BioGRID) [PMID 33961781]; TMOD1 (BioGRID) [PMID 33961781]; TOP3B (BioGRID) [PMID 35748872]; TRIM67 (BioGRID) [PMID 36215168]; USP7 (IntAct/BioGRID) [PMID 26186194, 28514442]; WDR45B (IntAct/BioGRID) [PMID 26186194, 28514442, 33961781]; XPNPEP3 (BioGRID) [PMID 33961781].
GAS2L1 interacts with ZWINT (HPRD) [PMID 15824131]; ZZEF1 (BioGRID) [PMID 26186194, 33961781].